Set: abnormal gastric parietal cell morphology
Species: Mus musculus (genes given as human orthologs)
Database: Harmonizome dataset MPO Gene-Phenotype Associations
Description: any structural anomaly of the gastric acid producing epithelial cells that are distributed throughout the length of the gastric gland (Mammalian Phenotype Ontology, MP_0004139)
Link: http://www.informatics.jax.org/searches/Phat.cgi?id=MP:0004139
Set type: phenotype
Association: gene-phenotype associations from phenotyping studies of knockout mice
Measurement: association by various assays depending on phenotype

Genes (23):
- AGR2 (anterior gradient 2, protein disulphide isomerase family member)
- ATP4A (ATPase H+/K+ transporting subunit alpha)
- ATP4B (ATPase H+/K+ transporting subunit beta)
- CA9 (carbonic anhydrase 9)
- CCKBR (cholecystokinin B receptor)
- CLDN18 (claudin 18)
- EZR (ezrin)
- FOXL1 (forkhead box L1)
- GAST (gastrin)
- HRH2 (histamine receptor H2)
- KCNE2 (potassium voltage-gated channel subfamily E regulatory subunit 2)
- KCNQ1 (potassium voltage-gated channel subfamily Q member 1)
- MCOLN1 (mucolipin TRP cation channel 1)
- NKX6-3 (NK6 homeobox 3)
- OCLN (occludin)
- RUNX3 (RUNX family transcription factor 3)
- SLC26A9 (solute carrier family 26 member 9)
- SLC4A2 (solute carrier family 4 member 2)
- SLC9A2 (solute carrier family 9 member A2)
- SLC9A4 (solute carrier family 9 member A4)
- SMAD1 (SMAD family member 1)
- SST (somatostatin)
- TRIM50 (tripartite motif containing 50)
